# ZNF592 (zinc finger protein 592)

Organism: Homo sapiens
Source: ChEA3 tissue library, muscle
Content: genes co-expressed with the factor in samples of this tissue

Co-expressed genes (300):
TRAPPC9, MEF2D, SPEG, MAU2, CAND2, SCN4A, DENND4B, C10orf71, ZNF423, MLXIP, CAMK2B, CLUH, DCAF5, RXRA, FYCO1, ARHGEF10L, USP2, SEMA6C, MAPT, USP19, KCNJ11, MLLT6, EPS15L1, NEURL1, KANSL3,
TFEB, EEF1A2, CRY2, ATP2B2, MAST2, CACNA1S, TRAK1, FOXJ2, KIF1C, PACS2, OGDH, CELSR2, TMEM94, IPO13, SYNPO, FLII, SLC29A2, STIM1, TRIM54, RNF123, MYO18A, FBXW4, NFATC1, TADA2B, SEMA4D,
RANBP10, COQ8A, PNPLA7, CNKSR1, ATP2A1, AKAP1, PROB1, ASB16, EEPD1, RNF10, CAMK2A, STAT5B, GYS1, ART1, TMEM201, TCEA3, CLCN1, KCNA7, PHF2, SATB1, DIP2C, CBX7, IQSEC1, RYR1, DYRK1B,
THRA, SBK1, NOS1, ACSS2, RGMA, VPS4A, MAPK12, ASB10, CEP85, AGPAT3, RASA4, KCNT1, ALDH1L1, TACC2, FEM1A, ZNF710, ADSS1, PYGM, WDTC1, MVB12B, ILRUN, HIF1AN, SMTNL1, MAVS, DCAF8,
CACNB1, SMTNL2, PFKFB1, NFE2L1, DGKZ, KCNJ12, MYBPC2, PCIF1, PHKG1, PACSIN3, JPH1, ZNRF1, MYLK2, PLCD4, RNF157, CASTOR3P, RORC, WNK2, ZNF76, ANKRD23, ALPK3, FHOD1, PDK2, CNNM4, RMND5B,
P2RY2, POU6F1, TCAP, MYH14, KBTBD12, MYADML2, ASB2, NFIC, STYXL2, TRIM7, FAAH, PIK3C2B, PARVB, BIN1, UBAC1, VWA7, HRC, KLHL38, ALKBH5, MFN2, RILPL1, ZHX2, RPL3L, TMEM38A, DOP1B,
DUSP26, FOXO4, FHL3, PPP1R1A, TOB2, ATP1A2, KLHL33, TMOD4, LRRC20, UBE2D4, CECR2, PLPP7, ZBTB47, ARAF, ACO2, JPH2, ANKRD39, RPUSD4, EZH1, PRKN, VAPB, SYPL2, MYOZ3, MKNK2, NT5C1A,
PRPF40B, GPR157, HHATL, CLIC5, IDH2, TPPP, PIP4K2B, HSPB8, TEF, RAF1, MN1, PGM1, C22orf39, COX6A2, OBSCN, DVL1, TOM1, CYTH1, SGCA, AMIGO1, PPIP5K1, ZNF142, TBC1D4, CARM1, CRAT,
FAM53B, PADI2, UBE3B, GPD1, TNNC2, ANK1, RPTOR, SLC2A4, C19orf47, CORO6, FXYD1, LRRC14B, CLCN4, KLHL30, CIPC, CAMSAP1, FBXO31, RASA4B, ARHGEF37, PANK4, TBC1D17, TRIP10, EEF2K, CACNG1, CPT1B,
ASB15, PRKCQ, MBP, GAMT, PER1, ALDH5A1, DUSP3, EHBP1L1, TMCC1, PLA2G4C, ENO3, PFKM, POLR3E, PERM1, LDB3, LONRF2, SOX13, SDHA, TNRC6C, SLC25A42, DMTN, CCDC69, NMNAT3, RCSD1, PEBP4,
NRDC, RGS9BP, CAP2, MYOZ1, PRKAG3, SCN1B, HSPA2, DYSF, STAC3, LMOD3, CHCHD10, ASPSCR1, TECR, PPP1R3F, CHRNA10, KAT8, ARHGEF15, THRB, RTN2, PGPEP1L, TNNI2, DNAJB5, LBX1, ACHE, NDRG2,
SRL, UCKL1, ADHFE1, CNNM3, KCNS3, LDHD, NUDCD3, HJV, CIROZ, SLC24A3, ST3GAL3, SLC36A2, TMEM52, PTPN3, DGLUCY, CACNG6, STK40, CASQ1, TAF4, UBAP1L, HAGH, MIEF2, AMPD1, PEX5, C1orf21
